Relations of Homo sapiens NIT1 in MSigDB transcription factor motif sets, through Pathway Commons

NIT1 has its expression controlled by ARNT; E4F1; MAX; MYC.